Disease: cataract 47
Species: Danio rerio
Database: Alliance of Genome Resources disease annotations
Description: A cataract that has material basis in heterozygous mutation in the SLC16A12 gene on chromosome 10q23, characterized by progressive juvenile cataract with microcornea.
Identifier: DOID:0070353
Synonyms: CJMG; CTRCT47; JUVENILE CATARACT-MICROCORNEA-RENAL GLUCOSURIA SYNDROME; juvenile cataract with microcornea; juvenile cataract with microcornea and glucosuria; SLC16A12-RELATED CONDITION
Parent terms: is a autosomal dominant disease; is a cataract; is a renal glycosuria
Evidence codes: IEA electronic annotation

Associated genes (2):
- slc16a12a (solute carrier family 16 member 12a): implicated via orthology, IEA based on SLC16A12 (Hsa)
- slc16a12b (solute carrier family 16 member 12b): implicated via orthology, IEA based on SLC16A12 (Hsa)
